Disease: common variable immunodeficiency 10
Species: Rattus norvegicus
Database: Alliance of Genome Resources disease annotations
Description: A common variable immunodeficiency that has material basis in heterozygous mutation in the NFKB2 gene on chromosome 10q24.
Identifier: DOID:0081152
Synonyms: common variable immunodeficiency with central adrenal insufficiency; CVID10; DAVID; deficit in anterior pituitary function and variable immunodeficiency; NFKB2-RELATED DISORDER
Parent terms: is a autosomal dominant disease; is a common variable immunodeficiency
Evidence codes: IEA electronic annotation

Associated genes (1):
- Nfkb2 (nuclear factor kappa B subunit 2): implicated via orthology, IEA based on NFKB2 (Hsa)
